gap junction channel activity involved in atrial cardiac muscle cell-AV node cell electrical coupling
Gallus gallus, Gene Ontology annotations

A wide pore channel activity that enables a direct cytoplasmic connection from an atrial cardiomyocyte to an AV node cell. The gap junction passes electrical signals between the cells contributing to cardiac conduction.

Identifier: GO:0086076
Synonyms: gap junction channel activity involved in atrial cardiomyocyte-atrioventricular node cell electrical coupling
Parent terms: is a gap junction channel activity involved in cardiac conduction electrical coupling
Aspect: molecular function
Evidence codes: IBA biological aspect of ancestor; IEA electronic annotation

Genes annotated directly (1):
- GJA5 (gap junction protein alpha 5): enables, IBA; IEA
